# intermediate stratum of p2B

Organism: Mus musculus (genes given as human orthologs)
Source: Harmonizome dataset Allen Brain Atlas Adult Mouse Brain Tissue Gene Expression Profiles
Set type: tissue
Association: gene-tissue associations by differential expression of gene across tissues
Measurement: gene expression by in situ hybridization

High expression (134):
ZYG11A ADGB SLC10A1 ARHGAP29 ITGAE PLEKHA8 MAP3K21 ZNF43 IL9R FAM161A CES5A ACMSD PRPF40B DNHD1 DNAAF19 LCN8 AMN C8orf76 OR51B6 BATF3 SLCO1B3 PPP3R2 ADGRV1 CLPTM1L RPGR
PCDHB3 RGR CFAP251 IQCK LSS ISG20 NAA50 TH TMPRSS3 DCSTAMP SURF6 TDP1 SLC45A2 PLB1 LIX1 NEDD9 CYP2F1 SRPX GFRA4 BNIP2 MAGEH1 ARHGAP6 PDCD1 KLK10 TWIST2
ZNF773 OR52I2 SLC25A41 SLC45A1 TUFM CFAP107 YDJC GC CHRNB3 SNAPC5 LTBP1 MLYCD RHCG KRT31 LYPD8 CAPN13 GPR146 SRPK3 FGF16 TTLL10 PTPN7 SHD LY6D MBOAT1 TIPRL
FKBP10 TRNT1 TACC3 NUP155 DDC VWDE UGT1A1 GPR82 OR4K1 C4orf51 PITX2 B3GALT4 UBE3D GCH1 ADAM30 PLA2R1 LCA5L RPS8 KLRD1 GUCY2C PLA2G1B KLHL1 ABRA MEFV SLC6A3
PYCR2 MGST2 ADGRF5 TRMT10C CLRN1 UGT1A4 RECQL LYZL4 IL5 RNASE12 CTPS1 KNTC1 NELL1 NTSR1 MRGPRD STKLD1 HMX3 GHSR SLC22A2 SLC22A16 OVCA2 MEX3D ISL2 TP63 OXNAD1
PCDH9 LSM1 CFAP96 TSPAN2 GJC1 PEG3 FOXA1 RLN3 CREBZF

Low expression (141):
SPTB RSPO2 GLOD5 ANKDD1B SPEF2 GATA4 C1QTNF3 HTR5A PRKCA TERB2 C17orf67 GMPPB PPIL6 C20orf173 MCM6 TOR3A TAGLN2 PLPPR1 GRXCR2 TNFSF8 BLOC1S3 FSIP1 GDF9 C2orf81 STX19
GPX7 UBA1 FAM228B NEU2 ZNF608 COMMD2 CD36 ALOX12B CLDN18 PLA1A TNFAIP8 SALL3 ESPNL GALNT4 PCDHGB7 DPP3 B3GNT2 USB1 GLIS3 ISLR2 SPMIP8 CASP8 CFI GRAP CD84
LEO1 RBIS CFLAR LY6G5C OR5I1 C8B PIEZO2 KDM5C SMAD3 PCLAF COL4A6 YAE1 CCT6B BCDIN3D TRIB1 NIPA2 CEL EYA2 PDZRN3 CCL1 TM9SF1 DGKZ OR56A4 KIF4A ADORA2A
C16orf46 C11orf86 RNF41 SDR42E1 TPM3 SENP1 BSND TRDN CCDC39 STEAP3 CIB1 ARL14 LOC100129520 CLN8 STXBP2 PRSS22 PPP1R3B CCDC121 FOXS1 KLHDC7A GTF2A1 TMEM52 CD22 HSD3B1 CXorf66
HOXD4 STARD8 POLR2G HSPB2 MMP8 PGAP3 PRSS38 GRXCR1 MAPK4 NUFIP2 CD3D KLF11 MAPKAPK3 HFM1 CEP192 LRIT1 ZNF282 RAB8B DENND4C CYP4A11 KLHDC8B SERPINA1 RAB32 ATL2 CNKSR2
ERMAP OSR1 MAGEB5 HSPB6 IFNK TTC9B TCP11L2 LIPH AADACL4 TFAP2B HOXA6 BAZ1A MOS C4orf17 OR52L1 ADTRP
